# UDP-N-acetylglucosamine transferase complex

Organism: Sus scrofa
Source: Gene Ontology annotations
Aspect: cellular component
Evidence codes: IEA electronic annotation

A multienzyme, heterooligomeric complex involved in dolichyl-linked oligosaccharide synthesis. In yeast the complex is composed of Alg7p, which catalyzes the first step (GlcNAc1-PP-Dol from dolichol-phosphate and UDP-GlcNAc), and Alg13p plus Alg14p, the catalytic and anchoring subunits respectively, which together catalyze the second step (GlcNAc2-PP-dolichol from GlcNAc1-PP-Dol and UDP-GlcNAc) of dolichyl-linked oligosaccharide synthesis.

Genes annotated directly (2):
- EXT1 (exostosin glycosyltransferase 1): part of, IEA
- HAS2 (hyaluronan synthase 2): part of, IEA

Identifier: GO:0043541
Parent terms: is a transferase complex, transferring phosphorus-containing groups; is a membrane protein complex; is a endoplasmic reticulum protein-containing complex; part of endoplasmic reticulum membrane
